neuroretinitis
Homo sapiens, Harmonizome dataset DISEASES Text-mining Gene-Disease Association Evidence Scores

Set type: disease
Association: gene-disease associations from automated text-mining of biomedical literature
Measurement: association by text-mining

Genes (11):
DPYSL5, RCVRN, MLN, CS, CA2, IFNG, FLNA, ACE, IFNB1, LYZ, VEGFA
